Organism: Mus musculus
Source: Enrichr library WikiPathways 2016
Set type: genes taking part in a curated pathway
Resource: http://www.wikipathways.org/index.php/Download_Pathways

Genes (398):
Abcb4, Acin1, Aco1, Adad1, Adar, Adarb2, Adat1, Afg3l2, Aimp1, Akap1, Alkbh8, Ankar, Ankrd33b, Atxn1, Auh, Bard1, Bclaf1, Bicc1, Boll, Brca1, Brwd1, Cd2bp2, Cdc40, Cdk9, Celf2,
Celf3, Celf4, Celf5, Cfb, Cirbp, Ciz1, Clk1, Clk2, Clk3, Clk4, Clp1, Cnot4, Col4a3, Cpeb1, Cpeb3, Cpeb4, Cpsf1, Cpsf2, Cpsf3, Cpsf4, Cpsf7, Csad, Csde1, Cstf1, Cstf2,
Cstf2t, Cstf3, CYP4F2, DAZ2, Dcaf1, Ddx1, Ddx19a, Ddx19b, Ddx20, Ddx21, Ddx24, Ddx25, Ddx39a, Ddx39b, Ddx3x, Ddx4, Ddx41, Ddx5, Ddx56, Ddx6, Dhx15, Dhx16, Dhx38, Dhx8, Dhx9,
Dicer1, Dis3, Dis3l2, Dnajc17, Dnajc8, Dnd1, Eftud2, Eif2ak2, Eif2d, Eif3b, Eif3g, Eif4a2, Eif4a3, Eif4e, Eif4e2, Eif4e3, Eif4g2, Eif4g3, Eif4h, Elavl1, Elavl2, Elavl3, Elavl4, Elmod3, Enox1,
Enox2, Eral1, Ergic2, Esrp1, Esrp2, Exosc4, Exosc5, Exosc7, Exosc8, Exosc9, Fbl, Fdx2, Fmr1, Fxr1, Fxr2, G3bp1, Gatc, Ggcx, Grsf1, Hnrnpa0, Hnrnpa1l2-ps, Hnrnpa2b1, Hnrnpab, Hnrnpc, Hnrnpd,
Hnrnpdl, Hnrnpf, Hnrnph1, Hnrnph2, Hnrnpk, Hnrnpl, Hnrnpll, Hnrnpm, Hnrnpr, Hnrnpu, Htatsf1, Igf2bp1, Igf2bp3, Imp3, Ilf3, Ilkap, Imp4, KIAA0020, Lingo1, Lsm1, Lsm11, Lsm2, Lsm4, Lsm7, Lsm8, Ltv1,
Mak16, Matr3, Mbnl1, Mettl3, Mrm3, Mrpl11, Mrps28, Msi1, Msi2, Myef2, Naa38, Ncbp2, Nelfe, Nifk, Nip7, Nol8, Nono, Nop9, Npm1, Nucleolin, Nudt21, Nufip1, Nxf1, Oas1b, Oas2,
Oas3, Pabpc1, Pabpc4, Pabpc5, Pabpn1, Papola, Papolb, Papolg, Park7, Pcbp1, Pcbp2, Pcbp3, Pcbp4, Pcolce, Phf5a, Poldip3, Polr2a, Polr2g, Ppargc1a, Ppargc1b, Ppie, Ppil4, Ppm1g, Ppp1r14b, Ppp1r8,
Prmt1, Prmt2, Prpf18, Prpf3, Prpf4, Prpf40a, Prpf40b, Prpf4b, Prpf6, Prpf8, Pskh1, Pspc1, Ptbp1, Ptbp2, Ptbp3, Puf60, Pum1, Pum2, Qki, Rad21, Rae1, Raly, Ralyl, Raver1, Rbfox1,
Rbfox2, Rbm10, Rbm11, Rbm12, Rbm12b1, Rbm14, Rbm15b, Rbm17, Rbm18, Rbm19, Rbm22, Rbm26, Rbm28, Rbm3, Rbm34, Rbm38, Rbm39, Rbm4, Rbm41, Rbm42, Rbm43, Rbm45, Rbm47, Rbm4b, Rbm5,
Rbm6, Rbm7, Rbm8a, Rbms1, Rbms2, Rbms3, Rbmx, Rbmx2, Rbmxl2, Rbpms, Rbpms2, Rdm1, Rnaseh2a, Rnasel, RNASET2, Rngtt, Rnmt, Rnpc3, Rnpep, Rnpepl1, Rnps1, Ro60, Rpl11, Rpl12, Rpl19,
Rpl22, Rpl26, Rpl32, Rpl37, Rpl38, Rpl39, Rpl7, Rpl8, Rpl9, Rpp14, Rps11, Rps13, Rps14, Rps20, Rps23, Rps24, Rps28, Rps29, RPS4Y1, Rps6, Rps7, Rps9, Safb2, Sart3, Sbno1,
Scaf8, Secisbp2, Wbp4, Sf3a1, Sf3a3, Sf3b1, Sf3b2, Sf3b3, Sf3b4, Sf3b5, Sf3b6, Sfpq, Sfswap, Slbp, Slc25a4, Slc6a8, Slirp, Sltm, Slu7, Smc1a, Snrnp35, Snrnp40, Snrnp70, Snrpa1, Snrpb,
Snrpb2, Snrpd1, Snrpd2, Snrpd3, Snrpf, Snrpn, Snu13, Son, Spen, Spop, Srek1, Srp14, Srp19, Srp54a, Srp68, Srp9, Srpk1, Srpk2, Srsf1, Srsf10, Srsf11, Srsf2, Srsf3, Srsf4, Srsf6,
Srsf7, Srsf9, Ssb, Stau1, Sugp1, Sugp2, Supt5, Syncrip, Synj2, Taf15, Tarbp2, Tardbp, Tdrd7, Tert, Tia1, Tial1, Tlr5, Tmed10, Tmem163, Tnrc6c, Tra2b, Traf6, Trim21, Trmt1l, Trmt2a,
Tsn, Ttc14, Ttc39a, Tut1, Txnl4a, U2af2, U2surp, Uhmk1, Virma, Wdr55, Xrn2, Ybx1, Zbp1, Zcrb1, Zfp346, Zfp385a, Zfp622, Zfp638, Zfp830, Zmat2, Zmat4, Zrsr2

Gene list: mRNA processing Mus musculus WP310
